Organism: Homo sapiens
Source: miEAA, NPInter mature

microRNAs (15):
hsa-miR-103a-2-5p hsa-miR-1306-3p hsa-miR-15b-5p hsa-miR-16-1-3p hsa-miR-185-3p hsa-miR-186-3p hsa-miR-195-3p hsa-miR-424-5p hsa-miR-4306 hsa-miR-431-5p hsa-miR-4644 hsa-miR-497-3p hsa-miR-503-3p hsa-miR-532-3p hsa-miR-7-2-3p

microRNA set: NONHSAG022204
